# Tuberculosis of intestines

Organism: Homo sapiens
Source: DisGeNET, all sources
Class: Disease or Syndrome

Score below 0.1, mostly text-mined (24):
IL17A, NT5E, IL23A, CDKN2A, CDKN2D, F9, GP2, IFNG, IL2RA, CXCL8, ISG20, ITGB1, LTA4H, REG1A, SDC1, THY1, TLR4, MSC, ABCG2, HPSE, IL22, FOXP3, THEMIS, H3P13

UMLS: C0275911
